# antigen processing and presentation of exogenous peptide antigen via MHC class II

Organism: Mus musculus
Source: Gene Ontology annotations
Aspect: biological process
Evidence codes: IBA biological aspect of ancestor; IDA direct assay; IEA electronic annotation; IMP mutant phenotype; ISO sequence orthology; ISS sequence or structural similarity

The process in which an antigen-presenting cell expresses a peptide antigen of exogenous origin on its cell surface in association with an MHC class II protein complex. The peptide antigen is typically, but not always, processed from a whole protein.

Genes annotated directly (20):
- H2-Oa (histocompatibility 2, O region alpha locus): acts upstream of or within, IMP PMID:9492004 | involved in, IBA
- H2-Aa (histocompatibility 2, class II antigen A, alpha): acts upstream of or within, IDA PMID:11027433; IDA PMID:11069069; IDA PMID:11714799; IDA PMID:7679955; 4 more | involved in, IBA
- Pikfyve (phosphoinositide kinase, FYVE type zinc finger containing): involved in, ISS; ISO
- B2m (beta-2 microglobulin): involved in, IBA
- Ifi30 (interferon gamma inducible protein 30): acts upstream of or within, IMP PMID:11701933
- H2-DMb1 (histocompatibility 2, class II, locus Mb1): acts upstream of or within, IDA PMID:11027433 | involved in, IBA; IEA; ISO
- Unc93b1 (unc-93 homolog B1, TLR signaling regulator): acts upstream of or within, IMP (occurs in T cell) PMID:16415873
- H2-DMa (histocompatibility 2, class II, locus DMa): acts upstream of or within, IDA PMID:11027433; IMP PMID:11714799; IMP PMID:8598040; IMP PMID:8598041 | involved in, IBA
- Fcer1g (Fc receptor, IgE, high affinity I, gamma polypeptide): acts upstream of or within, IMP PMID:14643301
- H2-Ab1 (histocompatibility 2, class II antigen A, beta 1): acts upstream of or within, IDA PMID:11027433; IDA PMID:11069069; IDA PMID:11714799; IDA PMID:7679955; 4 more | involved in, IBA
- Ctss (cathepsin S): involved in, ISS; IEA; ISO
- H2-DMb2 (histocompatibility 2, class II, locus Mb2): acts upstream of or within, IDA PMID:11027433 | involved in, IEA; ISO
- Traf6 (TNF receptor-associated factor 6): acts upstream of or within, IMP PMID:14499111
- Ctse (cathepsin E): involved in, IDA PMID:11719510; IBA; ISO; IEA
- Fcgr2b (Fc receptor, IgG, low affinity IIb): acts upstream of or within, IMP PMID:14643301
- H2-Ea (histocompatibility 2, class II antigen E alpha): involved in, IBA
- H2-Eb1 (histocompatibility 2, class II antigen E beta): acts upstream of or within, IDA PMID:11027433; IDA PMID:11714799 | involved in, IBA
- Lgmn (legumain): involved in, ISS; IEA; ISO
- Cd74 (CD74 antigen (invariant polypeptide of major histocompatibility complex, class II antigen-associated)): acts upstream of or within, IMP PMID:7679955; IMP PMID:8598040
- H2-Ob (histocompatibility 2, O region beta locus): involved in, IBA

Identifier: GO:0019886
Synonyms: exogenous peptide antigen processing and presentation via MHC class II
Parent terms: is a antigen processing and presentation of exogenous peptide antigen; is a antigen processing and presentation of peptide antigen via MHC class II
